Organism: Xenopus tropicalis
Source: Gene Ontology annotations
Aspect: biological process
Evidence codes: IEA electronic annotation

Genes annotated directly: acts upstream of or within, IEA (4):
bcl2l2 dedd mkks nr0b1

Further genes annotated to more specific terms (125):
abhd2, adgb, agfg1, alkbh5, amh, ar, armc2, brdt, btbd18, cdyl, cfap157, cfap206, cfap43, cfap44, cfap47, cfap61, cfap65, cited2, cnbd2, cyp19a1, dazl, dcaf13, ddx4, dmc1, dmrt1,
dmrt2, dmrt3, dmrta1, dmrta2, dnah12, dnd1, drc7, fkbp6, fndc3a, fshb, fshr, gmcl1, ift20, ift25, iftap, iqcg, jag2, katnal1, larp7, lgr4, lhb, lhcgr, LOC100489248, LOC100490189, LOC100493511,
LOC100495973, LOC100496251, LOC101730880, LOC101730911, LOC101733112, LOC101734221, LOC105946870, LOC105947023, LOC116408257, LOC116409496, LOC116409788, LOC116410516, LOC116411000, m1ap, mael, mea1, mei4, mettl14, mov10l1, nanos1, nanos2, nanos3, nicol1, nme5, pafah1b2,
piwil1, piwil2, piwil3, piwil4, pld6, pmfbp1, pum1, rfx2, ropn1l, rsph1, sass6, sec23ip, six6os1, spata6, spata6l, spef2, spmap2, spmip7, srd5a1, srd5a2, stau1, stra8, syce3, sycp3, tcf21,
tcfl5, tdrd1, tdrd12, tdrd5, tdrd6, tdrd7, tdrkh, tdrp, topaz1, tpgs1, trip13, ttc12, ttll1, ttll3, ttll5, u2af2, XB5950141, xrn2, yif1b, zar1, zar1l, zar1l2, zglp1, zp3, zp3.2

GO term: developmental process involved in reproduction
A developmental process in which a progressive change in the state of some part of an organism, germline or somatic, specifically contributes to its ability to form offspring.
Identifier: GO:0003006
Parent terms: is a reproductive process; is a developmental process
Child terms with annotated genes: oocyte growth (1); oocyte maturation (3); acrosome assembly (1); Mullerian duct regression (1); germ cell development (56); spermatogenesis (92); sperm axoneme assembly (15); oocyte construction (7); oocyte axis specification (7); sex determination (3); sex differentiation (17); oocyte differentiation (12); development of primary sexual characteristics (11); sperm capacitation (2); spermatid differentiation (29); reproductive structure development (11); Sertoli cell differentiation (1); sperm flagellum assembly (17)
